Organism: Mus musculus
Source: miEAA, GO Annotations indirect mature

microRNAs (4):
- mmu-miR-124-3p
- mmu-miR-3074-5p
- mmu-miR-320-3p
- mmu-miR-874-3p

microRNA set: negative regulation of actin nucleation (GO:0051126)
